Organism: Homo sapiens
Source: DSigDB
Evidence: PubChem bioassay activity

Targets (1):
- CDK16 (cyclin dependent kinase 16): 7.1 uM

Compound: BMS-387032
